GO term: postsynaptic specialization membrane
Species: Canis lupus familiaris
Database: Gene Ontology annotations
Description: The membrane component of the postsynaptic specialization. This is the region of the postsynaptic membrane in which the population of neurotransmitter receptors involved in synaptic transmission are concentrated.
Identifier: GO:0099634
Parent terms: is a synaptic membrane; part of postsynaptic membrane; part of postsynaptic specialization
Child terms with annotated genes: postsynaptic density membrane (75); extrinsic component of postsynaptic specialization membrane (1)
Aspect: cellular component
Evidence codes: IBA biological aspect of ancestor; IEA electronic annotation

Genes annotated directly (2):
- CDH2 (cadherin 2): located in, IEA
- GPHN (gephyrin): located in, IEA

Genes annotated directly: is active in, IBA (8):
- CHRNB2 (cholinergic receptor nicotinic beta 2 subunit)
- CHRNB4 (cholinergic receptor nicotinic beta 4 subunit)
- NLGN1 (neuroligin 1)
- CHRNA10 (cholinergic receptor nicotinic alpha 10 subunit)
- CHRNG (cholinergic receptor nicotinic gamma subunit)
- GLRB (glycine receptor beta)
- GLRA3 (glycine receptor alpha 3)
- GLRA1 (glycine receptor alpha 1)

Genes annotated directly: is active in, IEA (7):
- CHRNA7 (cholinergic receptor nicotinic alpha 7 subunit)
- GABRA2 (gamma-aminobutyric acid type A receptor subunit alpha2)
- GABRA3 (gamma-aminobutyric acid type A receptor subunit alpha3)
- GABRB2 (gamma-aminobutyric acid type A receptor subunit beta2)
- LRRTM2 (leucine rich repeat transmembrane neuronal 2)
- RAPSN (receptor associated protein of the synapse)
- SLC12A5 (solute carrier family 12 member 5)

Genes annotated directly: is active in, IBA; IEA (5):
- CHRNB1 (cholinergic receptor nicotinic beta 1 subunit)
- CHRND (cholinergic receptor nicotinic delta subunit)
- GLRA2 (glycine receptor alpha 2)
- GLRA4 (glycine receptor alpha 4)
- NLGN2 (neuroligin 2)

Further genes annotated to more specific terms (75):
CLSTN2, GRIA3, LOC483087, LIN7A, ERBB4, PLPPR4, DLG2, LRFN4, CACNG5, NETO2, GRIN3A, GRM1, GRID1, GRIK3, LIN7C, CRHR1, CACNG8, GRIN2D, SEMA4B, SYNDIG1, NOTCH1, DLG1, GRIN2B, IGSF21, DCC,
DAGLA, ABHD17C, CACNG4, LINGO3, ATP2B2, GSG1L, LRFN5, CACNG7, ADGRB3, DLG4, GRID2, GRIN1, LRFN1, GPR158, SLITRK3, GRIK5, NECTIN3, GRIN2A, SORCS2, CACNG2, LIN7B, GRIA1, FGF22, GRM5, ELFN2,
LRRC4, SEMA4C, IQSEC2, PTPRO, CACNG3, SORCS3, CACNA1C, SHISA9, LRRC4C, RGS7BP, LRFN2, SLITRK1, ADAM22, IQSEC3, GRIN3B, CSMD2, CLSTN3, ABHD17A, ABHD17B, NETO1, ELFN1, GRIN2C, LRRC4B, GRIK2, DLG3
